Sorafenib
Homo sapiens, DSigDB

Evidence: kinase inhibitor profiling, Kinome Scan panel

Targets (43):
- MAPK14 (mitogen-activated protein kinase 14): Kd 370.0 nM
- RET (ret proto-oncogene): Kd 13.0 nM; Kd 7.4 nM; Kd 22.0 nM; Kd 39.0 nM
- MKNK1 (MAPK interacting serine/threonine kinase 1): Kd 230.0 nM
- AURKB (aurora kinase B): Kd 440.0 nM
- CDK8 (cyclin dependent kinase 8): Kd 310.0 nM
- CDK19 (cyclin dependent kinase 19): Kd 250.0 nM
- AURKC (aurora kinase C): Kd 210.0 nM
- KIT (KIT proto-oncogene, receptor tyrosine kinase): Kd 310.0 nM; Kd 25.0 nM; Kd 20.0 nM; Kd 430.0 nM
- ABL1 (ABL proto-oncogene 1, non-receptor tyrosine kinase): Kd 660.0 nM; Kd 130.0 nM; Kd 590.0 nM; Kd 770.0 nM
- EPHA6 (EPH receptor A6): Kd 370.0 nM
- CDKL3 (cyclin dependent kinase like 3): Kd 490.0 nM
- MUSK (muscle associated receptor tyrosine kinase): Kd 130.0 nM
- HIPK4 (homeodomain interacting protein kinase 4): Kd 3.3 nM
- MAP3K19 (mitogen-activated protein kinase kinase kinase 19): Kd 99.0 nM
- PDGFRB (platelet derived growth factor receptor beta): Kd 37.0 nM
- FRK (fyn related Src family tyrosine kinase): Kd 510.0 nM
- MKNK2 (MAPK interacting serine/threonine kinase 2): Kd 130.0 nM
- FLT3 (fms related receptor tyrosine kinase 3): Kd 82.0 nM; Kd 79.0 nM; Kd 17.0 nM; Kd 11.0 nM
- FLT4 (fms related receptor tyrosine kinase 4): Kd 95.0 nM
- PDGFRA (platelet derived growth factor receptor alpha): Kd 62.0 nM
- TIE1 (tyrosine kinase with immunoglobulin like and EGF like domains 1): Kd 68.0 nM
- MAP3K20 (mitogen-activated protein kinase kinase kinase 20): Kd 6.3 nM
- MAP3K7 (mitogen-activated protein kinase kinase kinase 7): Kd 690.0 nM
- DDR2 (discoidin domain receptor tyrosine kinase 2): Kd 6.6 nM
- MAP2K5 (mitogen-activated protein kinase kinase 5): Kd 190.0 nM
- DDR1 (discoidin domain receptor tyrosine kinase 1): Kd 1.5 nM
- MAPK11 (mitogen-activated protein kinase 11): Kd 230.0 nM
- NTRK3 (neurotrophic receptor tyrosine kinase 3): Kd 600.0 nM
- CSF1R (colony stimulating factor 1 receptor): Kd 28.0 nM
- TAOK2 (TAO kinase 2): Kd 540.0 nM
- FLT1 (fms related receptor tyrosine kinase 1): Kd 31.0 nM
- KDR (kinase insert domain receptor): Kd 59.0 nM
- RAF1 (Raf-1 proto-oncogene, serine/threonine kinase): Kd 230.0 nM
- SLK (STE20 like kinase): Kd 1000.0 nM
- MAPK15 (mitogen-activated protein kinase 15): Kd 46.0 nM
- CDK7 (cyclin dependent kinase 7): Kd 140.0 nM
- CDKL2 (cyclin dependent kinase like 2): Kd 130.0 nM
- TNNI3K (TNNI3 interacting kinase): Kd 280.0 nM
- STK10 (serine/threonine kinase 10): Kd 150.0 nM
- HIPK3 (homeodomain interacting protein kinase 3): Kd 440.0 nM
- NLK (nemo like kinase): Kd 640.0 nM
- EPHB6 (EPH receptor B6): Kd 240.0 nM
- BRAF (B-Raf proto-oncogene, serine/threonine kinase): Kd 260.0 nM; Kd 540.0 nM
